Organism: Homo sapiens
Source: Harmonizome dataset COSMIC Cell Line Gene CNV Profiles
Set type: cell line
Association: gene-cell line associations by copy number variation of gene across cell lines
Measurement: copy number variation by microarray

High copy number (226):
CHMP5, B4GALT1, BAG1, SPINK4, AQP3, AQP7, NOL6, NFX1, PRSS3, PTENP1, APTX, DNAJA1, MIR4475, MIR4476, EXOSC3, NDUFB6, TZMP1, MIR4540, TMEM215, TOPORS, TRMT10B, SUGT1P1, TAF1L, SMU1, ANXA2P2,
ANKRD18B, SNORD121B, UBAP2, ZBTB5, TOMM5, CCIN, ZCCHC7, ACO1, CLTA, GRHPR, POLR1E, RIGI, OR2S2, UBE2R2, SNORD121A, FBXO10, GLIPR2, TMEM8B, PAX5, GNE, RECK, RNF38, TESK1, NPR2, SPAG8,
CREB3, MELK, DCAF12, TLN1, TPM2, CIMIP2B, MSMP, HINT2, UBAP1, CD72, GBA2, MIR4667, HRCT1, RUSC2, SIT1, FAM221B, RGP1, CA9, OR13J1, CCDC107, ARHGEF39, KIF24, SCARNA8, MYORG, DNAJB5,
ATP8B5P, STOML2, RRAGA, FANCG, PHF24, HAUS6, ATOSB, RMRP, SPATA31F2P, NUDT2, SPATA31G1, PLIN2, PIGO, VCP, ARID3C, IL11RA, GALT, SPATA31F1, SPMIP6, DENND4C, CCL19, CCL27, CCL21, DNAI1, RPS6,
DCTN3, RPP25L, CNTFR, ENHO, FAM219A, SIGMAR1, SNAPC3, TTC39B, IFNE, IFNA1, IFNA8, IFNA2, IFNA13, IFNA6, ELAVL2, KLHL9, IFNA5, IZUMO3, IFNA22P, CNTNAP3B, IFNA10, IFNA7, IFNA14, IFNA17, IFNA16,
IFNA4, IFNA21, IFNW1, IFNB1, SPATA31A6, MOB3B, IFNK, C9orf72, ZNF658B, FAM74A1, SHB, HACD4, IFT74, TEK, CAAP1, PLAA, LRRC19, REXO6P, EQTN, LOC100506422, ANKRD18A, FAM201A, FAM95C, CNTNAP3, IGFBPL1,
ALDH1B1, MIR491, DCAF10, SLC25A51, FRMPD1, FOCAD, MIR4474, LINGO2, MLLT3, MIR4473, TUSC1, SNORA30, DUSP22, SAXO1, UNC13B, SNORD27, SLC24A2, SH3GL2, ADAMTSL1, MIR3152, ACER2, LINC03041, PSIP1, KDM4C, CER1,
FREM1, LOC389705, BNC2, CNTLN, DMRT3, SMARCA2, DMRT2, GLIS3, KCNV2, VLDLR, PUM3, GLIS3-AS1, CCDC171, GLDC, INSL6, JAK2, MIR101-2, PTPRD, KANK1, RFX3, DOCK8-AS1, DMRT1, NFIB, ZNG1A, LINC00583,
FOXD4, AK3, IL33, RLN2, SLC1A1, SPATA6L, TPD52L3, RCL1, INSL4, RLN1, CDC37L1, ZDHHC21, PLPP6, UHRF2, DOCK8, LURAP1L, CD274, PDCD1LG2, TYRP1, MPDZ, MIR4665, PLGRKT, RANBP6, MLANA, ERMP1,
BRD10

Low copy number (23):
- LOC100132167
- LOC440896
- LOC642929 (general transcription factor II, i pseudogene)
- PGM5P2 (phosphoglucomutase 5 pseudogene 2)
- ANKRD20A3P (ankyrin repeat domain 20 family member A3, pseudogene)
- CDC42EP2 (CDC42 effector protein 2)
- SLC25A45 (solute carrier family 25 member 45)
- TIGD3 (tigger transposable element derived 3)
- DPF2 (double PHD fingers 2)
- RHD (Rh blood group D antigen)
- NEAT1 (nuclear paraspeckle assembly transcript 1)
- FRMD8 (FERM domain containing 8)
- MRGPRX1 (MAS related GPR family member X1)
- TEKT4P2 (tektin 4 pseudogene 2)
- TPTE (transmembrane phosphatase with tensin homology)
- OR52N5 (olfactory receptor family 52 subfamily N member 5)
- AMY2A (amylase alpha 2A)
- AMY1A (amylase alpha 1A)
- LOC391322 (D-dopachrome tautomerase-like)
- GSTTP2 (glutathione S-transferase theta pseudogene 2)
- GSTT1 (glutathione S-transferase theta 1)
- OR52N1 (olfactory receptor family 52 subfamily N member 1)
- ALG1L2 (ALG1 chitobiosyldiphosphodolichol beta-mannosyltransferase like 2)

Set: LB2241-RCC
